Disease: aggressive NK-cell leukemia
Species: Xenopus tropicalis
Database: Alliance of Genome Resources disease annotations
Description: A leukemia that is characterized by the systemic proliferation of NK cells closely associated with Epstein-Barr virus and that is located in the peripheral blood, bone marrow, liver, and spleen.
Identifier: DOID:1035
Synonyms: aggressive NK-cell leukaemia; large granular lymphocyte leukemia, NK-cell type; natural killer cell leukaemia; natural killer cell leukemia
Parent terms: is a cell type cancer; is a lymphoid leukemia; is a leukocyte disease
Evidence codes: IEA electronic annotation

Associated genes (2):
- stat5b (signal transducer and activator of transcription 5B): implicated via orthology, IEA based on STAT5B (Hsa)
- tp53 (tumor protein p53): implicated via orthology, IEA based on tp53 (Dre)
